regulation of blood vessel remodeling
Danio rerio, FishEnrichr library Phenotype GeneRIF

Set type: genes linked to the term through PubMed papers that mention both

Genes (10):
192346, acvrl1, bmp10, cdh5, mcamb, mir126a, mir142a, tal1, vegfaa, yap1
